Organism: Homo sapiens
Source: Blood transcription modules (Li and others, 2014)

Genes (13):
IFNA5, ADAMTS20, AMER2, IFNA4, IFNA10, PRL, IFNA8, IFNA16, IFNA2, LHCGR, IFNA7, IFNA21, IFNA14

Module: interferon alpha response (II) (M158.1)
